Organism: Mus musculus
Source: CellMarker 2.0
Tissue: Embryo
Condition: normal

Marker genes (5):
- Fcgr1 (Fc receptor, IgG, high affinity I): experiment (PMID 32386547)
- Cd48 (CD48 antigen): experiment (PMID 32386547)
- Itga2b (integrin alpha 2b): review (PMID 34928315)
- Ptprc (protein tyrosine phosphatase receptor type C): review (PMID 34928315)
- cmyb: review (PMID 34928315)

Cell type: Hematopoietic cell, Embryo
Cell Ontology: CL:0000988
Papers: Unblending of Transcriptional Condensates in Human Repeat Expansion Disease. Cell 2020 (PMID 32386547) | Modeling human yolk sac hematopoiesis with pluripotent stem cells. The Journal of experimental medicine 2021 (PMID 34928315)
